GARP complex
Caenorhabditis elegans, Gene Ontology annotations

A quatrefoil tethering complex required for retrograde traffic from the early endosome back to the late Golgi and biogenesis of cytoplasmic vesicles.

Identifier: GO:0000938
Synonyms: Golgi associated retrograde protein complex; VFT tethering complex; Vps fifty three tethering complex
Parent terms: is a vesicle tethering complex; part of Golgi apparatus; part of cytoplasmic vesicle
Aspect: cellular component
Evidence codes: IBA biological aspect of ancestor; IDA direct assay; IEA electronic annotation; IPI physical interaction; NAS non-traceable author statement; TAS traceable author statement

Genes annotated directly (4):
- vps-53 (Vacuolar protein sorting-associated protein 53 homolog): part of, IDA PMID:21613545; IPI with vps-54 PMID:21613545; IPI with vps-52 PMID:21613545; IPI with vps-51 PMID:21613545; 3 more
- vps-54 (Vacuolar protein sorting-associated protein 54): part of, IPI with vps-54 PMID:21613545; IPI with vps-52 PMID:21613545; IPI with vps-51 PMID:21613545; NAS PMID:21613545; 3 more
- vps-51 (Vacuolar protein sorting-associated protein 51 homolog): part of, IPI with vps-54 PMID:21613545; IPI with vps-52 PMID:21613545; IPI with vps-53 PMID:21613545; NAS PMID:21613545; 1 more
- vps-52 (Vacuolar protein sorting-associated protein 52 homolog): part of, IPI with vps-54 PMID:21613545; IPI with vps-53 PMID:21613545; IPI with vps-51 PMID:21613545; NAS PMID:21613545; 1 more
